GO term: beta,beta-carotene-9',10'-cleaving oxygenase activity
Species: Canis lupus familiaris
Database: Gene Ontology annotations
Description: Catalysis of the reaction: beta-carotene + O2 = 10'-apo-beta-carotenal + beta-ionone.
Identifier: GO:0102076
Parent terms: is a oxidoreductase activity, acting on single donors with incorporation of molecular oxygen, incorporation of two atoms of oxygen
Aspect: molecular function
Evidence codes: IEA electronic annotation

Genes annotated directly (1):
- BCO2 (beta-carotene oxygenase 2): enables, IEA
